Compound: PD224632
Species: Homo sapiens
Database: Probes & Drugs

Targets (4):
- CTSB (cathepsin B): covalent
- CTSK (cathepsin K): covalent; biochemical pActivity 5.0
- CTSL (cathepsin L): covalent
- CTSS (cathepsin S): covalent; biochemical pActivity 5.4
